west
Homo sapiens, Harmonizome dataset GeneRIF Biological Term Annotations

Set type: biological term
Association: gene-biological term associations from literature-supported statements describing functions of genes
Measurement: association by literature curation

Genes (97):
ACE, ANPEP, APOE, APOL1, AR, ARFGEF2, ARX, CALCA, CAMSAP3, CAPN10, CASR, CCL2, CCL3, CCR2, CCR5, CD209, CFTR, CNGB1, COMT, COPS5, CR1, CUBN, CXCL12, CYP1A1, CYP2B6,
CYP3A43, CYP3A5, DDX56, EGFR, EXOC1, FCGR3A, FOXG1, FUT2, G6PD, GNB3, GRIN2B, GSTT1, HAVCR2, HBB, HLA-A, HLA-DQA1, HLA-DQB1, HLA-DRB1, HNRNPD, IDH1, IFIT2, IFITM1, IFITM2, IFITM3, IFNA1,
IFNAR1, IKBKE, IL12B, IL1RN, IRF3, KRAS, LY6G6D, MT-ND1, MTHFD1, MTHFR, MTR, MX1, NOS3, OAS1, OCA2, OPA1, OPTN, P3H1, PCSK9, PER3, PIK3CA, PON1, PRKG1, PTCH1, PTX3,
RAB5A, RELN, RFC1, RIGI, RNASEL, RSAD2, SAFB, SAFB2, SCN1A, SHMT1, SLC24A5, STAT1, STAT2, STXBP1, TLR2, TLR3, TNF, TP53, TRD, TRG, TYR, VDR
